Organism: Rattus norvegicus
Source: Gene Ontology annotations
Aspect: biological process
Evidence codes: IBA biological aspect of ancestor; IEA electronic annotation; ISO sequence orthology; ISS sequence or structural similarity

Genes annotated directly (11):
- Ap1m1 (adaptor related protein complex 1 subunit mu 1): involved in, ISO
- Ap3b1 (adaptor related protein complex 3 subunit beta 1): acts upstream of or within, ISO | involved in, ISO
- Apoe (apolipoprotein E): involved in, ISS; ISO
- Bace2 (beta-secretase 2): involved in, ISO
- Bloc1s4 (biogenesis of lysosomal organelles complex 1 subunit 4): acts upstream of or within, ISO | involved in, IBA
- Gpr143 (G protein-coupled receptor 143): involved in, IBA; ISO
- Kif13a (kinesin family member 13A): involved in, ISO
- Pikfyve (phosphoinositide kinase, FYVE-type zinc finger containing): involved in, IBA; IEA; ISO
- Pmel (premelanosome protein): involved in, IBA; IEA; ISO
- Shroom2 (shroom family member 2): involved in, ISS; ISO
- Tyrp1 (tyrosinase-related protein 1): acts upstream of or within, ISO | involved in, IBA

Genes annotated directly: acts upstream of or within, ISO (4):
- Lyst (lysosomal trafficking regulator)
- Bloc1s3 (biogenesis of lysosomal organelles complex-1, subunit 3)
- Asip (agouti signaling protein)
- AABR07028902.1

Further genes annotated to more specific terms (4):
Hps1, Rab38, Hps4, Abcb6

GO term: melanosome organization
A process that is carried out at the cellular level which results in the assembly, arrangement of constituent parts, or disassembly of a melanosome. A melanosome is a tissue-specific, membrane-bounded cytoplasmic organelle within which melanin pigments are synthesized and stored.
Identifier: GO:0032438
Synonyms: melanosome organisation
Parent terms: is a pigment granule organization
Child terms with annotated genes: melanosome assembly (5)
